VAPB (Homo sapiens): relations recorded in MSigDB transcription factor motif sets

VAPB has its expression controlled by AHR; HIF1A; SP1; ZHX2.